# GO0019441 tryptophan catabolic process to kynurenine

Organism: Homo sapiens
Source: miEAA, miRWalk GO mature

microRNAs (2):
hsa-miR-16-5p hsa-miR-103a-3p
